Gene set: hyperinsulinism
Species: Homo sapiens
Database: Harmonizome dataset GeneRIF Biological Term Annotations
Set type: biological term
Association: gene-biological term associations from literature-supported statements describing functions of genes
Measurement: association by literature curation

Genes (18):
- ABCC8 (ATP binding cassette subfamily C member 8)
- DDC (dopa decarboxylase)
- EGR1 (early growth response 1)
- GCK (glucokinase)
- GGPS1 (geranylgeranyl diphosphate synthase 1)
- GLUD1 (glutamate dehydrogenase 1)
- HADH (hydroxyacyl-CoA dehydrogenase)
- HNF1A (HNF1 homeobox A)
- HNF4A (hepatocyte nuclear factor 4 alpha)
- INS (insulin)
- KCNJ11 (potassium inwardly rectifying channel subfamily J member 11)
- LEP (leptin)
- MAPK1 (mitogen-activated protein kinase 1)
- MAPK3 (mitogen-activated protein kinase 3)
- SELE (selectin E)
- SLC16A1 (solute carrier family 16 member 1)
- SLC2A4 (solute carrier family 2 member 4)
- VCAM1 (vascular cell adhesion molecule 1)
